endoribonuclease activity (GO:0004521)
Caenorhabditis elegans, WormEnrichr library GO Molecular Function AutoRIF Predicted zscore

Set type: genes predicted for the term from their co-expression with genes already linked to it

Genes (200):
aat-3 afd-1 ajm-1 ama-1 ani-1 apr-1 arrd-4 attf-3 B0353.1 B0511.12 baz-2 bed-2 bet-1 bet-2 bltp-2 C06B8.7 C16H3.3 C50F2.2 C52B9.8 cam-1 capg-1 cbp-1 ccr-4 cdc-14 cdc-25.2
cdh-4 ced-11 ceh-20 ceh-58 cfz-2 chd-3 chd-7 cht-1 cip-2A citk-1 cls-3 cnk-1 cnt-2 coh-1 crb-1 csk-1 daf-1 daf-19 ddr-2 dgn-1 din-1 dip-2 dlg-1 dpy-21 dpy-22
dpy-27 dpy-28 ebax-1 efn-4 egl-27 egl-46 emb-5 eya-1 F12F6.1 F14B4.1 F31A3.5 F33E2.5 F46H5.4 F52G3.1 F53B3.5 fbxc-51 fzr-1 gck-4 gei-4 gei-8 gex-2 gogo-1 grdn-1 hcp-6 hmp-1
hmp-2 hmr-1 hrpr-1 igcm-3 inx-3 jmjd-2 K09F5.6 K10C3.4 kal-1 lat-1 ldb-1 let-418 let-502 let-526 let-711 let-765 lgl-1 lin-13 lin-17 lin-36 lin-59 lin-66 lron-11 lsy-12 mab-20
magi-1 mbk-2 mcd-1 mec-8 mel-11 mep-1 mig-38 mrck-1 mtm-3 myrf-2 nlr-1 noca-1 nsy-1 nurf-1 osg-1 panl-3 pbrm-1 pis-1 pkn-1 plx-1 pop-1 ppm-1.D pqe-1 pqn-15 pqn-20
pqn-41 pqn-59 pqn-65 pqn-80 pqn-87 prp-8 ptp-3 pygo-1 R04E5.8 rga-9 rgr-1 rho-1 rig-4 rin-1 sam-10 sax-3 sax-7 scc-3 scd-1 sdn-1 set-16 set-19 set-26 skr-21 sma-9
smc-3 smc-4 smk-1 snrp-200 sop-2 sop-3 sor-1 spat-3 spc-1 src-1 ssl-1 sup-17 sup-26 sup-37 sur-2 swsn-1 swsn-4 swsn-7 syd-2 T04F8.9 T09B4.5 T26C12.3 tam-1 ten-1 tlk-1
tmem-131 tol-1 top-2 tres-1 trpp-9 trr-1 tsct-2 unc-34 unc-40 unc-70 unc-71 unc-84 vab-1 vab-15 vps-50 wnk-1 xpo-1 Y48G1C.8 Y50D7A.8 Y75B8A.6 Y79H2A.3 zag-1 zfp-1 zoo-1 ztf-6
